# PMC3669416-pone.0064838.s001.xls-mHTT-HOXD11 HOXD11

Organism: Homo sapiens
Source: Enrichr library Rummagene transcription factors
Set type: gene sets mined from supplementary tables of open-access papers
Resource: https://rummagene.com/

Genes (338):
SUPT7L, CTNNB1, CCND1, CSNK2B, MED25, EGFR, MED17, CDC20, RBBP4, BTBD2, CREBBP, TNFRSF10B, MAPK8, UIMC1, SREBF1, FUS, DCUN1D1, MTA1, ABCA1, NCOR1, ATF3, CBX8, NFKB1, SMC1A, BCL11B,
SMAD1, WDR5, CDKN2A, ESR1, RARA, ARHGDIA, CDKN1A, GRB2, BIRC8, CCT5, HSP90AA4P, SMARCA4, SUMO2, TNFRSF10C, BAG1, GNL3L, AKT1, RAI1, TP53BP1, MAP1LC3A, NCOA6, TNNT1, PARP1, MDM2, NR4A1,
GAPDH, RPS10, TOP2A, HDAC3, BRCA1, NFKB2, TRAF6, ZBTB16, TADA3, SUZ12, POLR3C, NCOR2, RUVBL1, MSH2, HSPA8, HDAC2, PABPC4, CCNA2, EIF3B, SERTAD1, NOD1, MSX2, HDAC1, SET, ATF4,
HNRNPK, NR1H3, CSNK2A2, ANAPC2, TAF7, TP53, CPSF3, CHD1L, DNMT3B, SFPQ, MAP3K5, KARS1, EIF2AK2, TNFRSF1A, USF1, RBBP7, SRF, RELA, DVL1, FADD, ATG14, ATF2, CRMP1, IKZF1, MYB,
MSL2, GSK3B, AKAP8L, PRKCZ, BCL2, NCOA1, TRRAP, MLLT3, ARID4B, DPPA4, KHDRBS1, BTRC, RB1CC1, HDAC4, MAPK14, CSN2, COX17, BLM, SNCA, PML, ATR, FOXO1, NSD2, RPLP1, LYAR,
COPS2, HDAC5, TBL1Y, KPNA2, FKBP3, PCNA, TADA2A, MCM2, PTEN, ESR2, KPNA3, BRD4, JUN, PIN1, IKBKB, TAF10, HDGF, UBE2I, H2AC20, FAF1, PACSIN1, TERT, RUNX1, GTF2E2, SMARCC2,
OPTN, THRA, ARRB1, KLF6, TAL1, WDR48, KAT2B, SMAD3, BCL3, TERF2, TCF4, RHOA, SYNJ1, TRIM27, STAT6, TP53BP2, CBL, APAF1, GTF2F1, SIN3A, PPA1, FAS, POU2F2, YWHAE, RXRA,
MAP3K8, ZHX1, NFYC, RELB, KDM1A, YBX1, NPAS4, USP11, CDK4, CHUK, TNFRSF10D, PAFAH1B3, AHR, MED1, CTBP1, POLR2B, CDK7, EEF1A1P5, H3-3A, TNFAIP3, YWHAQ, RUVBL2, SOX2, WAS, EEF1A1,
CASP8, MLF1, RPL22, YY1, SUMO1, TBL1X, UHRF2, KMT2A, HDAC7, MAGED1, MAPK1, CCNE1, BMAL1, SMARCB1, FASLG, CDC5L, THAP11, SMARCE1, TACC2, STAU1, NKX3-1, CABIN1, SUMO3, RPA1, SRRM1,
SMARCAD1, RPL26L1, TAF12, GZMA, TBPL1, INSIG2, CCNA1, RCC1, NCOA3, ABL1, S100A8, CHEK2, DNMT1, WBP4, CDC37, ATM, RASA1, SYK, PRMT1, HSPA4, WRN, MAPK3, CSNK1A1, SARNP, HMOX2,
BID, G3BP2, QRICH2, RPS25, NFKBIA, FTSJ3, TAF1A, SMAD2, IKBKG, RGS2, UCHL1, NPRL3, HIPK2, MEN1, CPSF6, EXOSC5, UBC, CTCF, PLCG1, CDK8, PRKDC, XIAP, TTI1, CTDP1, BANF1,
H1-2, DZIP3, CEBPB, CRX, SMAD4, MEF2C, PDGFRB, MED21, HCFC1, E2F1, RAN, ARIH2, CDK2, TFAP2A, ORC2, RPL26, DEDD, STIP1, VDR, MGMT, KPNB1, PSMC5, NFATC2, CARS1, CARM1,
RAD23B, PRPF40A, H2AX, AR, XPC, C1QBP, TCF3, SMARCA2, EP300, NCOA2, SETD7, BRCC3, SIN3B, XRCC6, SETSIP, KANSL1, SNAPC4, MYOD1, TNFRSF10A, BAX, GTF2H1, RPA2, DDB2, HSPA5, HSP90AA1,
EMD, DVL1P1, NR4A2, DPF2, EFEMP2, CASP6, NKRF, XRCC5, H3-5, TAF1D, MORF4L1, HTRA2, KAT6A

Study: PMC3669416
